Organism: Mus musculus
Source: DIANA-TarBase v9

Targets supported by HITS-CLIP (4):
Dhcr7 Fkbp8 Iqgap1 Tgfbr1

microRNA: mmu-miR-3094-5p
